# acinar cell proliferation (GO:1990863)

Organism: Mus musculus
Source: miEAA, GO Annotations indirect mature

microRNAs (9):
- mmu-let-7c-5p
- mmu-miR-122-5p
- mmu-miR-143-5p
- mmu-miR-26a-5p
- mmu-miR-30e-5p
- mmu-miR-425-5p
- mmu-miR-449a-5p
- mmu-miR-451a
- mmu-miR-709
